Organism: Homo sapiens
Source: ChEA3 tissue library, skin
Content: genes co-expressed with the factor in samples of this tissue

Co-expressed genes (300):
BRINP3, RXFP2, CLK3P2, CDH9, AC016717.1, OR2L13, SNAPC1, RP11-669M2.2, ATAD2, MSTN, C1QL4, ANLN, FAM8A2P, C1QL1, SIGLEC22P, NKX6-1, MS4A6E, ALDH1A2, NXF3, RP1-142F18.2, AC226119.4, OR2T33, EPHA5, OR2T8, OR14A2,
TOP2A, NSD2, PLEKHG4, CT47A12, DUXAP8, ARHGEF17, SMC4, B4GALNT1, RYR1, TACC3, PPME1, PLCB4, DDX53, RP11-655G22.2, NCAPH, TMPOP2, OR14K1, TMPRSS15, COX6B1P5, RP11-481L19.2, BRIP1, CTNNAL1, MCIDAS, CHTF18, ZNF705EP,
RPA1, RTP3, CDH24, DNER, ARSI, MAGEC2, DAGLA, POLA2, RP11-885L14.1, IGHV1OR15-6, PLOD2, MCM4, FGF2, ERBIN, CDC6, KPNB1, LYPD8, ANO2, FEN1, TROAP, NETO1, ATP13A3, RACGAP1, OR6F1, AMH,
OVOL3, TRIP13, RP11-844P9.2, NDC1, LMNB1, TLX2, RP11-551L14.7, RP11-125O5.2, CDCA5, FANCG, WDR62, RP11-56M3.1, NAP1L4P2, CPSF7, IPO8, LY6K, KIF18B, RHOBTB3, DDX11, MYRF, DHFR, CCDC116, PCDHB17P, NAA40, RECQL4,
CTB-60B18.6, NOTUM, SMC2, SHCBP1, DEK, RHOQP1, RASD2, CTB-60B18.17, DCAF8L1, TOPBP1, KIF11, SUZ12, IGKV1OR-2, SPANXN4, GLP2R, SPAG5, SBK2, DEPDC1, STIP1, OR2T32P, CEP55, FANCI, RP11-242D8.2, UAP1, TEX13B,
KIF4A, NUP153, TMPO, NCAPD2, POLD1, AC009336.19, PRC1, KIR2DL1, CTD-2318O12.1, RP3-406C18.1, DONSON, CENPI, FSTL1, ACOD1, USP1, IPO5, CDKN2C, NCAPG, HSPA8, ERCC6L, CCT5, CORO1C, CLIC4, MCM2, CENPO,
PPM1AP1, ALCAM, OR2M1P, CCNA2, DTL, NETO2, DENND5B, ERCC2, RP13-685P2.7, TCF19, SIM2, RAP1GAP2, MCM10, SUPT16H, CCT2, DCAF8L2, LMNB2, CDC45, SLCO1B3, SSRP1, ZNF367, HASPIN, CIP2A, MRPL49P2, MTHFD1,
GTSE1, ASF1B, GANAB, UBA2, NECTIN3, NTF6B, MOK, DHX9, EVI2A, TFRC, XPO1, ERLIN1, AC009238.8, SRSF1, THAP12, ANKRD63, KCTD4, TPX2, GOLGA8UP, GAD1, CSE1L, ECT2, RP3-401D24.1, KIFC1, SRGN,
PPP2CA, SACS, CSAG4, RFC5, POLD3, TUBA1B, NRGN, SF3B3, PCDHB7, NUP155, CFL1, NEMP1, PLK4, INCENP, EXO1, NKX2-1, CH17-140K24.5, CBX3P4, CDRT15L2, TCP1, PLAC8, CDC25A, VENTXP5, XPO6, AHCYP8,
DHFRP1, GMPS, HMMR, KIF24, TUBA1C, GEMIN5, INPPL1, SLCO1B1, PPIF, CDC27, MYBL1, IQGAP3, MMP3, WBP11, NCBP1, RNF182, CADM4, RRM1, AC109631.1, MCM5, C21orf140, SACK1D, POLE, AQP2, PLA2G12AP1,
AURKA, DNAJA1, DPY19L1, CDCA8, CAMK2N2, DDIAS, RFC3, RRM2, CBX1, PKN3, CCT4, NCEH1, CENPQ, FOXE1, HOXD4, FOXM1, PRPF4, MELK, SP3P, FAM168A, NKX3-2, HOXB4, SPINK2, IPO7, NSUN2,
RPL23AP94, RP11-697E2.10, RTEL1, TAL2, MPP2, MYH9, USP10, KIF20A, DCLRE1B, FRMD3, TMEM123, UBR7, TICRR, MEN1, SYT16, SLBP, PAICS, ACTN4, RP11-173M1.5, NTF6A, SNRNP200, HEG1, PTPN11, RAD23BP3, PTPRQ

Transcription factor: FOXG1 (forkhead box G1)
